Organism: Candida albicans SC5314
Source: Gene Ontology annotations
Aspect: biological process
Evidence codes: IBA biological aspect of ancestor; IEA electronic annotation; IMP mutant phenotype

Genes annotated directly (5):
- CAALFM_C106390WA (ubiquitin-specific protease): acts upstream of or within, IEA
- CAALFM_C209560CA (uncharacterized protein): involved in, IBA
- JAB1 (COP9 signalosome catalytic subunit): acts upstream of or within, IMP PMID:22080453
- ULP1 (Ulp1p): acts upstream of or within, IEA | involved in, IBA
- YUH2 (Yuh2p): acts upstream of or within, IEA

GO term: protein deneddylation
The removal of a ubiquitin-like protein of the NEDD8 type from a protein.
Identifier: GO:0000338
Parent terms: is a protein modification by small protein removal
